positive chemotaxis
Homo sapiens, miEAA, miRPathDB GO Biological process mature

microRNAs (9):
- hsa-miR-106a-5p
- hsa-miR-148a-3p
- hsa-miR-199a-3p
- hsa-miR-200a-3p
- hsa-miR-205-5p
- hsa-miR-206
- hsa-miR-223-3p
- hsa-miR-296-5p
- hsa-miR-410-3p
